GO term: polysaccharide binding
Species: Bos taurus
Database: Gene Ontology annotations
Description: Binding to a polysaccharide, a polymer of many (typically more than 10) monosaccharide residues linked glycosidically.
Identifier: GO:0030247
Parent terms: is a carbohydrate binding
Child terms with annotated genes: (1->3)-beta-D-glucan binding (2); glycogen binding (6); starch binding (3)
Aspect: molecular function
Evidence codes: IEA electronic annotation

Genes annotated directly: enables, IEA (9):
BOLA-DRA, CLEC4G, ENDOU, ENPP1, ENPP2, EPM2A, PRG4, STBD1, VTN

Further genes annotated to more specific terms (8):
- PPP1R3G (protein phosphatase 1 regulatory subunit 3G)
- PPP1R3C (protein phosphatase 1 regulatory subunit 3C)
- CLEC7A (C-type lectin domain containing 7A)
- GPCPD1 (glycerophosphocholine phosphodiesterase 1)
- PPP1R3B (protein phosphatase 1 regulatory subunit 3B)
- PPP1R3F (protein phosphatase 1 regulatory subunit 3F)
- PPP1R3A (protein phosphatase 1 regulatory subunit 3A)
- PTX3 (pentraxin 3)
